icosanoid biosynthetic process (GO:0046456)
Homo sapiens, miEAA, GO Annotations indirect mature

microRNAs (159):
hsa-miR-6766-5p, hsa-miR-506-5p, hsa-miR-1270, hsa-miR-3975, hsa-miR-4430, hsa-miR-541-3p, hsa-miR-337-3p, hsa-miR-6769b-5p, hsa-miR-6880-5p, hsa-miR-103a-3p, hsa-miR-3188, hsa-miR-1-3p, hsa-miR-6134, hsa-miR-4695-5p, hsa-miR-6793-3p, hsa-miR-17-3p, hsa-miR-548aw, hsa-miR-6749-5p, hsa-miR-302f, hsa-miR-660-3p, hsa-miR-6884-5p, hsa-miR-561-5p, hsa-miR-4707-5p, hsa-miR-363-5p, hsa-miR-34a-5p,
hsa-miR-202-5p, hsa-miR-766-5p, hsa-miR-412-3p, hsa-miR-4514, hsa-miR-6748-5p, hsa-miR-4692, hsa-miR-1470, hsa-miR-1306-5p, hsa-miR-6764-5p, hsa-miR-2467-5p, hsa-miR-6745, hsa-miR-4270, hsa-miR-26b-5p, hsa-miR-6864-3p, hsa-miR-25-5p, hsa-miR-527, hsa-miR-155-5p, hsa-miR-1304-5p, hsa-miR-5007-5p, hsa-miR-6757-5p, hsa-miR-3922-5p, hsa-miR-6875-3p, hsa-miR-211-3p, hsa-miR-518a-5p, hsa-miR-129-5p,
hsa-miR-4781-3p, hsa-miR-544a, hsa-miR-6165, hsa-miR-5699-5p, hsa-miR-3652, hsa-miR-4683, hsa-miR-215-5p, hsa-miR-450b-5p, hsa-miR-642a-5p, hsa-miR-7515, hsa-miR-1251-3p, hsa-miR-4722-5p, hsa-miR-1225-3p, hsa-miR-6515-3p, hsa-miR-7154-3p, hsa-miR-6754-5p, hsa-miR-6808-5p, hsa-miR-765, hsa-miR-1293, hsa-miR-6792-3p, hsa-miR-658, hsa-miR-4441, hsa-miR-4524a-3p, hsa-miR-3127-5p, hsa-miR-4747-5p,
hsa-miR-4695-3p, hsa-miR-4469, hsa-miR-924, hsa-miR-6893-5p, hsa-miR-4772-3p, hsa-miR-130b-3p, hsa-miR-6837-3p, hsa-miR-6765-5p, hsa-miR-8057, hsa-miR-6769a-5p, hsa-miR-192-5p, hsa-miR-6763-3p, hsa-miR-3180-5p, hsa-miR-1236-3p, hsa-miR-124-3p, hsa-miR-6801-3p, hsa-miR-4667-3p, hsa-miR-107, hsa-miR-3667-3p, hsa-miR-654-5p, hsa-miR-219b-3p, hsa-miR-218-5p, hsa-miR-4753-5p, hsa-miR-143-3p, hsa-miR-5587-3p,
hsa-miR-4448, hsa-miR-3154, hsa-miR-525-5p, hsa-miR-128-3p, hsa-miR-1233-3p, hsa-miR-6736-3p, hsa-miR-212-5p, hsa-miR-1915-3p, hsa-miR-6756-5p, hsa-miR-6499-3p, hsa-miR-620, hsa-miR-520a-5p, hsa-miR-4483, hsa-miR-9500, hsa-miR-8055, hsa-miR-6749-3p, hsa-miR-485-5p, hsa-miR-6807-5p, hsa-miR-335-5p, hsa-miR-6805-3p, hsa-miR-671-3p, hsa-miR-193b-5p, hsa-miR-4691-5p, hsa-miR-665, hsa-miR-6754-3p,
hsa-miR-6890-3p, hsa-miR-3185, hsa-miR-6752-3p, hsa-miR-3672, hsa-miR-6894-5p, hsa-miR-1913, hsa-miR-145-5p, hsa-miR-4535, hsa-miR-3665, hsa-miR-4778-3p, hsa-miR-2276-5p, hsa-miR-6787-3p, hsa-miR-711, hsa-miR-6892-3p, hsa-miR-5691, hsa-miR-4736, hsa-miR-4768-3p, hsa-miR-676-5p, hsa-miR-5196-5p, hsa-miR-3189-5p, hsa-miR-1178-3p, hsa-miR-6810-3p, hsa-miR-221-3p, hsa-miR-4690-5p, hsa-miR-3135b,
hsa-miR-324-3p, hsa-miR-6840-3p, hsa-miR-4797-5p, hsa-miR-4712-3p, hsa-miR-6734-3p, hsa-miR-877-3p, hsa-miR-940, hsa-miR-4776-5p, hsa-miR-4758-3p
